LINC00085
Homo sapiens, miEAA, NPInter mature

microRNAs (8):
- hsa-miR-141-3p
- hsa-miR-15b-5p
- hsa-miR-16-1-3p
- hsa-miR-195-3p
- hsa-miR-200a-5p
- hsa-miR-424-5p
- hsa-miR-497-3p
- hsa-miR-503-3p
